# ETV7 (ETS variant transcription factor 7)

Organism: Homo sapiens
Source: ChEA3 tissue library, urinary
Content: genes co-expressed with the factor in samples of this tissue

Co-expressed genes (300):
DTX3L, TAP1, OAS2, PARP9, PARP14, TRIM14, OAS3, PLEKHN1, ZNFX1, PARP12, HERC6, CRYBG2, DDX60, STAT1, IFI27, ADAR, TAP2, EIF2AK2, CMPK2, RARG, GNPTAB, PARP4, APOL6, MYD88, RNF213,
APOL2, FXYD3, TRIM25, TMEM79, NIBAN2, MYOF, RAPGEFL1, TMEM229B, HELZ2, STYK1, MFSD6, CDC42BPG, MAPK13, ZDHHC5, RIGI, MST1R, IFI16, HR, AC006987.4, SYTL1, DTX2, DUX4L50, ANXA8, FOXL2, LYPD3,
PML, LY6D, SACK1H, SFN, TMEM87B, INPP1, PRICKLE3, RIPK3, KRT15, LRATD1, ARHGAP27, EPSTI1, AIM2, SHISA5, ARFGEF2, RHOV, GPD2, FBXO41, TP63, WSB2, CRYBG1, AHNAK, ANXA8L1, TNK1, INPP5D,
ZC3HAV1, NLRC5, ZBTB7B, NECTIN1, SLFN5, GBP1, DUOXA1, PSMB8, DDX60L, KRTCAP3, PLXNB3, SACK1B, RALGAPB, ZBTB7C, DUOX1, ELF4, LAD1, EHF, KRT4, SNX33, MX1, TRIM29, PKP3, APOL1, ZDHHC4P1,
P2RY2, UBE2L6, STAT2, S100A9, SAMD9L, HS3ST6, ISG15, MICALL1, EDEM1, RAB3D, TRANK1, PITX1, FLNB, RHOD, ZDHHC20, LIMK2, B2M, MOB3C, STK24, LNX2, BAIAP2L1, FOXA1, SSH3, IFIH1, GRHL2,
CTNND1, ITPRIPL2, FZD6, DIP2B, SDC1, H3C4, ESRP1, GPR39, DUX4L37, RNF6, ZNF385A, RTP4, ANXA1, FAT2, LRRC1, ANKRD30BL, FABP12, PPP1R13L, RP11-745A24.1, PLCB3, FAM110C, RP11-539E17.3, PRYP3, S100A16, IL4R,
PTK6, ALDH3B2, ZNF750, LGALS7B, INAVA, FCHSD1, LPAR5, CAPN1, RNASEH2CP1, ADCY7, CASP1, NT5C2, MEAK7, IRF5, H3C11, CLDN7, PHLDA3, AQP3, TCIRG1, SYT8, HES2, PGM2, EHBP1L1, HCG4, BLCAP,
AC006987.6, FABP5, NECTIN4, CAST, AL589743.1, FXYD5, IFI44L, TYMP, EVPL, FHIP1A, MOCOS, FAM111A, MICAL2, XAF1, SLC25A5P4, DUX4L7, KLF5, ADGRF4, GBP2, DSP, SERPINB1, KRT19, RP11-61D1.2, EFR3A, ZNF185,
CDKN1A, SH3PXD2A, SEMA4B, C19orf33, OAS1, TBC1D2, RAB15, ZDHHC13, JMJD7, ARHGEF34P, QSOX1, ARHGEF19, IKBKE, ESRP2, UBD, SMCP, PLP2, RP11-347H15.1, GABRQ, B3GNT3, FYCO1, FRMD8, CD274, CASP1P2, REEP4,
PLEC, SPATA18, SMAD3, MMP28, SLC25A43, DAPP1, IFIT3, VSNL1, POLH, PSME4, BTBD10, CYCSP6, IQANK1, TDRD7, FABP5P7, CUL9, VN1R21P, BTN3A3, ADH7, UBE2Z, AC093162.5, C1orf116, SACK1C, ARHGAP32, PLSCR1,
HK1, S100A8, SLC35C1, FOXN1, LAMP3, NIPAL2, SACK1F, DDB2, ZNF812P, CXCL17, PPP4R1, SAMD9, JUP, HLA-B, GM2A, NMI, GPRIN2, PRY, TATDN2, CT45A10, ITPR3, GALNT12, NBEAL2, MICALL2, GJB5,
STEAP3, AC007742.3, ELOCP26, GPX2, ENTPD3, ARHGAP23, CDC42EP3P1, EPHA1, RSAD2, DENND2D, BHLHE41, KLHDC7B, CCDC9B, CDY5P, CDY9P, GJB7, OTOP3, CYMP, STX6, SOX15, RPS2P25, CAMSAP1, LSR, SPAG1, CTD-2024I7.1
